6-nitroquipazine
Homo sapiens, DSigDB

Evidence: PubChem bioassay activity

Targets (1):
- CYP1A2 (cytochrome P450 family 1 subfamily A member 2)
